GOBP_NEGATIVE_REGULATION_OF_INTRINSIC_APOPTOTIC_SIGNALING_PATHWAY_BY_P53_CLASS_MEDIATOR
Homo sapiens, MSigDB 2026.2.Hs, GO biological process

negative regulation of intrinsic apoptotic signaling pathway by p53 class mediator

Exact source: GO:1902254

Members (22):
- ARMC10 (armadillo repeat containing 10)
- ATAD5 (ATPase family AAA domain containing 5)
- BCL2 (BCL2 apoptosis regulator)
- BCL2L12 (BCL2 like 12)
- CD44 (CD44 molecule (IN blood group))
- CD74 (CD74 molecule)
- ING2 (inhibitor of growth family member 2)
- KDM1A (lysine demethylase 1A)
- MARCHF7 (membrane associated ring-CH-type finger 7)
- MDM2 (MDM2 proto-oncogene)
- MDM4 (MDM4 regulator of p53)
- MIF (macrophage migration inhibitory factor)
- MIR21 (microRNA 21)
- MUC1 (mucin 1, cell surface associated)
- PPEF1 (protein phosphatase with EF-hand domain 1)
- PRKN (parkin RBR E3 ubiquitin protein ligase)
- PTTG1IP (PTTG1 interacting protein)
- SIRT1 (sirtuin 1)
- TAF9 (TATA-box binding protein associated factor 9)
- TAF9B (TATA-box binding protein associated factor 9b)
- TRIAP1 (TP53 regulated inhibitor of apoptosis 1)
- ZNF385A (zinc finger protein 385A)
